Organism: Macaca mulatta
Source: Gene Ontology annotations
Aspect: biological process
Evidence codes: IEA electronic annotation

Genes annotated directly (1):
- SLC30A6 (solute carrier family 30 member 6): involved in, IEA

Further genes annotated to more specific terms (1):
SLC30A1

GO term: regulation of zinc ion transport
Any process that modulates the frequency, rate or extent of the directed movement of zinc ions (Zn2+) into, out of or within a cell, or between cells, by means of some agent such as a transporter or pore.
Identifier: GO:0071579
Parent terms: is a regulation of metal ion transport
Regulates: regulates zinc ion transport
Child terms with annotated genes: regulation of zinc ion transmembrane transport (1); negative regulation of zinc ion transport (1)
